Gene list: Ocular Surface Disease
Species: Homo sapiens
Database: Harmonizome dataset DisGeNET Gene-Disease Associations
Link: https://www.disgenet.org/browser/0/1/0/C1557335
Set type: disease
Association: gene-disease associations curated from genetic association studies
Measurement: genetic association by data aggregation from genome-wide association and other genetic association studies

Genes (12):
THBS1 TNF SCNN1B MUC5AC CLU MUC1 CCR5 MUC16 TGM1 PAX6 NPS TAC1
